Curated Gene Ontology annotations of one organism
Evidence codes: EXP inferred from experiment; IDA direct assay

response to microbial phytotoxin (biological process, GO:0010188)
- CmaA (L-allo-isoleucine:holo-[CmaA peptidyl-carrier protein] ligase): involved in, IDA PMID:14679222

acid-thiol ligase activity (molecular function, GO:0016878)
- CmaA: enables, IDA PMID:14679222

levansucrase activity (molecular function, GO:0050053)
- lscA (Levansucrase LscA): enables, EXP PMID:11344135; enables, EXP PMID:9726857
- lscC (Levansucrase LscC): enables, EXP PMID:11344135
- lscB (Levansucrase LscB): enables, EXP PMID:11344135

extracellular region (cellular component, GO:0005576)
- avrB (Avirulence protein B): located in, EXP PMID:10430949
- lscB: located in, EXP PMID:11344135; located in, EXP PMID:17147762

periplasmic space (cellular component, GO:0042597)
- lscA: located in, EXP PMID:9726857
- lscC: located in, EXP PMID:11344135; located in, EXP PMID:17147762

Organism: Pseudomonas savastanoi pv. glycinea
